Organism: Caenorhabditis elegans
Source: WormEnrichr library Phenotypes WormBase 2018
Set type: genes associated with a phenotype

Genes (19):
- axl-1 (Axin-like protein 1)
- bar-1 (Beta-catenin/armadillo-related protein 1)
- cst-1 (Serine/threonine-protein kinase cst-1 37kDa subunit)
- cst-2 (Serine/threonine-protein kinase cst-1)
- cwn-2 (Protein Wnt-2)
- dsh-1 (DiSHevelled related)
- dsh-2 (DiSHevelled related)
- egl-20 (Protein Wnt)
- gdi-1 (Rab GDP dissociation inhibitor)
- kin-19 (Casein kinase I isoform alpha)
- lin-17 (Frizzled-4)
- lin-18 (Inactive tyrosine-protein kinase RYK)
- lit-1 (Serine/threonine kinase NLK)
- mom-1 (Protein-serine O-palmitoleoyltransferase porcupine)
- mtm-3 (Phosphatidylinositol-3,5-bisphosphate 3-phosphatase MTMR3)
- pat-11
- pat-12 (Protein pat-12)
- pop-1 (Protein pop-1)
- pry-1 (Axin-like protein pry-1)

Set: body muscle dystrophy WBPhenotype:0000550
